Organism: Arabidopsis thaliana
Source: AGRIS AtRegNet

Confirmed direct targets, PMID 25533953 (1):
- PHB (Homeobox-leucine zipper family protein / lipid-binding START domain-containing protein)

Transcription factor: AT2G47890
